Breast_Lin09_28genes
Homo sapiens, GeneSigDB

Additional File 1-4. A list of genes corresponding to certain breast cancer related pathways;Cell Cycle: G1/S Check Point 

Tissue: Breast
Study organism: Human
Platform: affy_U133A
Source paper: PMID 19695104, AF1-41

Genes (25):
CDK2, CDKN1A, NECAB3, CCNE1, CDK1, GSK3B, MTTP, CDK6, ATR, CCND1, ELAC1, CDKN2A, DHFR, RB1, TP53, CCNA1, SMAD3, TGFB1, TFDP1, CDK4, CDKN1B, HDAC9, CDC25A, CDKN2B, SKP2
